# primary hypertrophic osteoarthropathy

Organism: Homo sapiens
Source: Alliance of Genome Resources disease annotations
Evidence codes: IAGP association of genotype and phenotype

A condition chiefly characterized by thickening of the skin of the head and distal extremities, deep folds and furrows of the skin of the forehead, cheeks, and scalp, SEBORRHEA; HYPERHIDROSIS; periostosis of the long bones, digital clubbing, and spadelike enlargement of the hands and feet. It is more prevalent in the male, and is usually first evident during adolescence. Inheritance is primarily autosomal recessive, but an autosomal dominant form exists.

Associated genes (2):
- SLCO2A1 (solute carrier organic anion transporter family member 2A1): implicated, IAGP
- HPGD (15-hydroxyprostaglandin dehydrogenase): implicated, IAGP

Identifier: DOID:14283
Synonyms: clubbing of digits; COA; cranioosteoarthropathies; Cranioosteoarthropathy; Digital Clubbing, Isolated Congenital; hereditary acropachies
Parent terms: is a bone disease; is a syndrome; is a arthropathy; is a genetic disease
